violaxanthin de-epoxidase activity
Arabidopsis thaliana, Gene Ontology annotations

Catalysis of the reaction: violaxanthin + 2 ascorbate = zeaxanthin + 2 dehydroascorbate + 2 H2O; and antheraxanthin + ascorbate = zeaxanthin + dehydroascorbate + H2O.

Identifier: GO:0046422
Parent terms: is a oxidoreductase activity, reducing C-O-C group as acceptor
Aspect: molecular function
Evidence codes: IBA biological aspect of ancestor; IEA electronic annotation; IMP mutant phenotype

Genes annotated directly (2):
- AT2G21860 (violaxanthin de-epoxidase-like protein): enables, IEA
- NPQ1 (non-photochemical quenching 1): enables, IMP PMID:10588066; IEA; IBA
